GOBP_SULFUR_COMPOUND_METABOLIC_PROCESS
Homo sapiens, MSigDB 2026.2.Hs, GO biological process

sulfur compound metabolic process

Exact source: GO:0006790

Members (267):
CTH, GGT3P, DIP2A, ELOVL1, GCDH, SLC27A2, PCCA, BAAT, GSTA1, CHAC1, SULT1B1, PDPR, SLC25A10, PPCDC, SUCLG2, COASY, ENOPH1, GSTM3, CTNS, CBR4, DPEP3, ETHE1, SULT4A1, TECR, ACSL4,
FITM2, SLC25A19, NIT2, BHMT2, PAPSS2, ACACA, AGXT, CHST3, GSTT4, FAR1, BHMT, MCEE, GGT2P, ENSG00000293349, SLC19A3, CHST9, AHCYL2, ACSS1, TKTL1, GGT1, NUDT19, GGTLC1, GSTT2B, ELOVL7, GGTLC3,
SULT2B1, SULT2A1, PDK2, PDHB, MRI1, ELOVL5, MLYCD, BCKDK, CHST8, GSS, GPAT4, PDK4, MTR, GSTM1, ACOT9, MICAL2, CROT, ACOT12, NAT8, DLD, SULT1C4, MGST2, GSTA2, ADO, PAPSS1,
PANK3, GGTLC2, BCKDHB, MCCC2, BPNT1, CHST2, MARS1, ACSF3, ABHD14B, ACOT7, ACLY, SUOX, EPX, GSTP1, BCKDHA, BLMH, SLC1A1, ACSM1, ACOT6, MICAL1, GSTA5, ARSG, ACAT1, CHST6, AKR1A1,
MAT2A, GAL3ST3, CHAC2, PDK3, TXN2, NOX4, TST, SULT1C2, FMO1, HLCS, HACD1, SLC1A2, NME1, HSD17B12, ACSM4, HMGCR, SLC5A6, NFE2L2, GGT5, GGT6, MTRR, ACSL1, CDO1, GSTM2, MMUT,
FMO3, MTHFD1, GSTM5, DLAT, ACOT2, OXSM, GSTO2, PPCS, SLC19A2, MPST, GPX1, LIAS, AHCY, PPT2, GSTM4, GLO1, MMACHC, ACOT11, SOD1, SULT1A1, ADI1, DLST, STAT5A, ELOVL4, HACD2,
GSTT1, TPST1, PDHA2, SP1, ACSBG2, PDK1, GSTA3, HSD17B4, MCCC1, SUCLG1, FMO2, PANK4, SUCLA2, TPST2, DPEP1, DPEP2, MTAP, HMGCS1, SNCA, GSR, MAT1A, NIT1, G6PD, GCLM, STAT5B,
MTHFR, HTD2, OPLAH, MVK, BTD, GGT7, ACSM3, CNDP2, TPK1, SULT1A2, SULT6B1, SIRT4, ELOVL6, ELOVL3, CHST1, FASN, DGAT2, DGAT1, GSTT2, ACSBG1, PANK2, ENSG00000274276, SQOR, ACSL6, ACSM2B,
PTER, GSTK1, ACOT1, HPGDS, NUDT7, CHST4, GSTA4, PPT1, PDHA1, THEM5, FAR2, APIP, ACSM6, MPO, HMGCS2, GHR, GNMT, ACSF2, ACSL5, GSTO1, CPS1, MAT2B, TSTD1, PDP1, PANK1,
PGK1, GSTZ1, GLRX2, LPO, VNN1, ACSL3, LRRC58, NUDT8, ACSS2, SULT1A4, DBT, ELOVL2, THTPA, GCLC, ACOT4, OGDH, SULT1E1, HAGH, LIPT2, ACSM5, CSAD, ACACB, PMVK, MIR21, GGTA1,
SULT1C3, ACOT8, ACP3, GAL3ST4, PDHX, MVD, DCAKD, CHST5, METTL16, GLYAT, BPHL, SULT1A3, AHCYL1, CHST7, ACSM2A, ENPP1, CBS
